# protein localization to bud neck (GO:0097271)

Organism: Saccharomyces cerevisiae
Source: YeastEnrichr library GO Biological Process 2018
Set type: genes annotated to a Gene Ontology biological process

Genes (11):
- AIM44 (Aim44p)
- BCY1 (cAMP-dependent protein kinase regulatory subunit BCY1)
- BUD4 (Bud4p)
- CDC11 (septin CDC11)
- DMA1 (ubiquitin-conjugating protein DMA1)
- DMA2 (ubiquitin-conjugating protein DMA2)
- RAS1 (Ras family GTPase RAS1)
- RAS2 (Ras family GTPase RAS2)
- RGL1 (Rgl1p)
- SHS1 (septin SHS1)
- SPR28 (septin SPR28)
